microRNA set: formation of anatomical boundary (GO:0048859)
Species: Rattus norvegicus
Database: miEAA, GO Annotations indirect mature

microRNAs (2):
- rno-miR-146a-5p
- rno-miR-29a-3p
